histone H4K20me methyltransferase activity
Macaca mulatta, Gene Ontology annotations

Catalysis of the reaction: N(6)-methyl-L-lysyl(20)-[histone H4] + S-adenosyl-L-methionine = H+ + N(6),N(6)-dimethyl-L-lysyl(20)-[histone H4] + S-adenosyl-L-homocysteine. This reaction is the addition of a methyl group to the monomethylated lysine residue at position 20 of histone H4, producing H4K20me2.

Identifier: GO:0140941
Synonyms: histone H4 methyl lysine(20) N-methyltransferase activity (H4-K20 specific); histone H4K20me methylase activity
Parent terms: is a histone H4K20 methyltransferase activity
Aspect: molecular function
Evidence codes: IEA electronic annotation

Genes annotated directly (3):
- TP53BP1 (tumor protein p53 binding protein 1): enables, IEA
- KMT5C (lysine methyltransferase 5C): enables, IEA
- KMT5B (lysine methyltransferase 5B): enables, IEA
